# response to cortisol

Organism: Sus scrofa
Source: Gene Ontology annotations
Aspect: biological process
Evidence codes: IEA electronic annotation

Any process that results in a change in state or activity of a cell or an organism (in terms of movement, secretion, enzyme production, gene expression, etc.) as a result of a cortisol stimulus. Cortisol is the major natural glucocorticoid synthesized in the zona fasciculata of the adrenal cortex; it affects the metabolism of glucose, protein, and fats and has appreciable mineralocorticoid activity. It also regulates the immune system and affects many other functions.

Genes annotated directly (2):
- SLIT3 (slit guidance ligand 3): involved in, IEA
- SLIT2 (slit guidance ligand 2): involved in, IEA

Further genes annotated to more specific terms (1):
KLF9

Identifier: GO:0051414
Synonyms: response to cortisol stimulus; response to hydrocortisone stimulus
Parent terms: is a response to glucocorticoid; is a response to alcohol; is a response to ketone
Child terms with annotated genes: cellular response to cortisol stimulus (1)
